Organism: Xenopus laevis
Source: Gene Ontology annotations
Aspect: biological process
Evidence codes: IMP mutant phenotype; ISS sequence or structural similarity

Genes annotated directly (4):
- ripply2.2.S (ripply2 homolog, gene 2 S homeolog): acts upstream of or within, IMP PMID:17577580
- ripply2.S (ripply transcriptional repressor 2 S homeolog): acts upstream of or within, IMP PMID:16971787
- foxb1.S (forkhead box B1 S homeolog): acts upstream of or within, ISS
- dhrs3.L (dehydrogenase/reductase (SDR family) member 3 L homeolog): acts upstream of or within, IMP PMID:24045938

Further genes annotated to more specific terms (1):
grem1.L

GO term: somitogenesis
The formation of mesodermal clusters that are arranged segmentally along the anterior posterior axis of an embryo.
Identifier: GO:0001756
Synonyms: formation of mesodermal clusters
Parent terms: is a anterior/posterior pattern specification; is a segmentation; is a anatomical structure formation involved in morphogenesis; part of chordate embryonic development; part of somite development
Child terms with annotated genes: somite rostral/caudal axis specification (1)
